# npBAF complex

Organism: Gallus gallus
Source: Gene Ontology annotations
Aspect: cellular component
Evidence codes: IBA biological aspect of ancestor; IEA electronic annotation

A SWI/SNF-type complex that is found in neural stem or progenitor cells, and in human contains actin and proteins encoded by the ARID1A/BAF250A or ARID1B/BAF250B, SMARCD1/BAF60A, SMARCD3/BAF60C, SMARCA2/BRM/BAF190B, SMARCA4/BRG1/BAF190A, SMARCB1/BAF47, SMARCC1/BAF155, SMARCE1/BAF57, SMARCC2/BAF170, PHF10/BAF45A, ACTL6A/BAF53A genes. The npBAF complex is essential for the self-renewal/proliferative capacity of the multipotent neural stem cells.

Genes annotated directly (3):
- SMARCB1 (SWI/SNF related, matrix associated, actin dependent regulator of chromatin, subfamily b, member 1): part of, IBA; IEA
- SMARCC1 (SWI/SNF related, matrix associated, actin dependent regulator of chromatin subfamily c member 1): part of, IBA; IEA
- SMARCC2 (SWI/SNF related, matrix associated, actin dependent regulator of chromatin subfamily c member 2): part of, IBA; IEA

Genes annotated directly: part of, IEA (4):
ACTL6A, PHF10, SMARCA4, SMARCE1

Identifier: GO:0071564
Parent terms: is a SWI/SNF superfamily-type complex
